positive regulation of protein autophosphorylation
Homo sapiens, Harmonizome dataset GO Biological Process Annotations 2023

Any process that activates or increases the frequency, rate or extent of the phosphorylation by a protein of one or more of its own residues. (Gene Ontology, GO_0031954)

Link: http://amigo.geneontology.org/amigo/term/GO_0031954
Set type: biological process
Association: gene-biological process associations from curated gene annotations
Measurement: association by literature curation

Genes (23):
- NBN (nibrin)
- PDGFB (platelet derived growth factor subunit B)
- VEGFA (vascular endothelial growth factor A)
- TAOK2 (TAO kinase 2)
- PDGFC (platelet derived growth factor C)
- NEK10 (NIMA related kinase 10)
- RASSF2 (Ras association domain family member 2)
- GPNMB (glycoprotein nmb)
- CNOT12 (CCR4-NOT transcription complex subunit 12)
- PDGFA (platelet derived growth factor subunit A)
- RAD50 (RAD50 double strand break repair protein)
- RAP2A (RAP2A, member of RAS oncogene family)
- MRE11 (MRE11 double strand break repair nuclease)
- CALM3 (calmodulin 3)
- DDX3X (DEAD-box helicase 3 X-linked)
- INS (insulin)
- ACE (angiotensin I converting enzyme)
- CALM1 (calmodulin 1)
- TOM1L1 (target of myb1 like 1 membrane trafficking protein)
- PDGFD (platelet derived growth factor D)
- GREM1 (gremlin 1, DAN family BMP antagonist)
- RAP2C (RAP2C, member of RAS oncogene family)
- CALM2 (calmodulin 2)
